Disease: Myocardial Stunning
Species: Homo sapiens
Database: DisGeNET, curated associations
UMLS: C0206146
Class: Disease or Syndrome

Associated genes (4):
- ATP2A2 (ATPase sarcoplasmic/endoplasmic reticulum Ca2+ transporting 2): score 0.30; CTD; 1 papers
- NOS2 (nitric oxide synthase 2): score 0.30; CTD; 1 papers
- PLN (phospholamban): score 0.30; CTD; 1 papers
- TNF (tumor necrosis factor): score 0.30; CTD; 1 papers
